# positive regulation of cell cycle G2/M phase transition

Organism: Sus scrofa
Source: Gene Ontology annotations
Aspect: biological process
Evidence codes: IBA biological aspect of ancestor; IEA electronic annotation

Any signaling pathway that activates or increases the activity of a cell cycle cyclin-dependent protein kinase to modulate the switch from G2 phase to M phase of the cell cycle.

Genes annotated directly (1):
- DYRK3 (dual specificity tyrosine phosphorylation regulated kinase 3): involved in, IBA; IEA

Genes annotated directly: involved in, IEA (5):
- ATAD5 (ATPase family AAA domain containing 5)
- CDC25A (cell division cycle 25A)
- CDC25B (cell division cycle 25B)
- CDC25C (cell division cycle 25C)
- NPM1 (nucleophosmin 1)

Further genes annotated to more specific terms (12):
CCND1, CDC7, CDK1, CDK4, DBF4B, DTL, FBXO5, RAB11A, RAD51C, RRM1, STOX1, VPS4B

Identifier: GO:1902751
Synonyms: up regulation of cell cycle G2/M phase transition; up-regulation of cell cycle G2/M phase transition; upregulation of cell cycle G2/M phase transition
Parent terms: is a positive regulation of cell cycle phase transition; is a regulation of cell cycle G2/M phase transition
Regulates: positively regulates cell cycle G2/M phase transition
Child terms with annotated genes: positive regulation of G2/M transition of mitotic cell cycle (14); positive regulation of G2/MI transition of meiotic cell cycle (2)
